# positive regulation of lipid storage

Organism: Mus musculus
Source: Gene Ontology annotations
Aspect: biological process
Evidence codes: IEA electronic annotation; IMP mutant phenotype; ISO sequence orthology; ISS sequence or structural similarity

Any process that increases the rate, frequency or extent of lipid storage. Lipid storage is the accumulation and maintenance in cells or tissues of lipids, compounds soluble in organic solvents but insoluble or sparingly soluble in aqueous solvents. Lipid reserves can be accumulated during early developmental stages for mobilization and utilization at later stages of development.

Genes annotated directly (14):
- C3 (complement component 3): involved in, ISS; IEA; ISO
- Nr1h2 (nuclear receptor subfamily 1, group H, member 2): involved in, IMP PMID:18806227
- Pla2g10 (phospholipase A2, group X): involved in, IEA; ISO
- Nfkb1 (nuclear factor of kappa light polypeptide gene enhancer in B cells 1, p105): acts upstream of, ISO
- Ikbke (inhibitor of kappaB kinase epsilon): involved in, IMP PMID:23741427
- Asxl2 (ASXL transcriptional regulator 2): involved in, ISO
- Vstm2a (V-set and transmembrane domain containing 2A): involved in, ISO
- Zc3h12a (zinc finger CCCH type containing 12A): involved in, IMP PMID:22739135; IEA; ISO
- Plin5 (perilipin 5): involved in, ISS; ISO; IEA
- Acacb (acetyl-Coenzyme A carboxylase beta): involved in, IMP PMID:11283375
- Taok3 (TAO kinase 3): involved in, ISS; IEA; ISO
- Tmem135 (transmembrane protein 135): acts upstream of or within, ISO PMID:21151927
- Apob (apolipoprotein B): involved in, IEA; ISO
- Hilpda (hypoxia inducible lipid droplet associated): involved in, IEA; ISS; ISO

Further genes annotated to more specific terms (8):
Cd36, Ehd1, Lpl, Msr1, Plin2, Plin3, Scarb1, Srebf2

Identifier: GO:0010884
Parent terms: is a regulation of lipid storage; is a positive regulation of cellular process; is a positive regulation of lipid localization
Regulates: positively regulates lipid storage
Child terms with annotated genes: positive regulation of cholesterol storage (7); positive regulation of triglyceride storage (3)
